Organism: Rattus norvegicus
Source: Rat Genome Database disease ontology annotations
Evidence codes: ISO sequence orthology

Genes annotated directly (1):
- Ccn2 (cellular communication network factor 2): ISO from OMIM

Disease: spondyloepimetaphyseal dysplasia, Li-Shao-Li type
A spondyloepimetaphyseal dysplasia that is characterized by childhood-onset defective skeletal development, including disproportionate short stature with relatively short lower limbs, limited joint flexion, premature osteoarthritis-like changes in weight-bearing joints, and low bone mass and that has material basis in heterozygous mutation in the CCN2 gene on chromosome 6q23.
Identifier: DOID:0051046
Synonyms: SEMDLSL
Parent terms: is a spondyloepimetaphyseal dysplasia
